Organism: Mus musculus
Source: CellMarker 2.0
Tissue: Skin
Condition: Cutaneous Squamous Cell Carcinoma

Marker genes (3):
- Acta2 (actin alpha 2, smooth muscle, aorta): experiment (PMID 33311552)
- Cxcl2 (C-X-C motif chemokine ligand 2): experiment (PMID 33311552)
- Il1b (interleukin 1 beta): experiment (PMID 33311552)

Cell type: Cancer cell, Skin, Cutaneous Squamous Cell Carcinoma
Cell Ontology: CL:0001064
Papers: Merkel cell carcinoma-derived exosome-shuttle miR-375 induces fibroblast polarization by inhibition of RBPJ and p53. Oncogene 2020 (PMID 33311552)
